Organism: Homo sapiens
Source: Gene Ontology annotations
Aspect: biological process
Evidence codes: IDA direct assay

Genes annotated directly (1):
- MIR21 (microRNA 21): involved in, IDA (occurs in aortic smooth muscle cell) PMID:22034194

GO term: negative regulation of hydrogen sulfide biosynthetic process
Any process that stops, prevents or reduces the frequency, rate or extent of hydrogen sulfide biosynthetic process.
Identifier: GO:1904827
Synonyms: down regulation of hydrogen sulfide anabolism; down regulation of hydrogen sulfide biosynthesis; down regulation of hydrogen sulfide biosynthetic process; down regulation of hydrogen sulfide formation; down regulation of hydrogen sulfide synthesis; down regulation of hydrogen sulphide biosynthesis
Parent terms: is a negative regulation of biosynthetic process; is a regulation of hydrogen sulfide biosynthetic process
Regulates: negatively regulates hydrogen sulfide biosynthetic process
